thermosensory neuron
Drosophila melanogaster, Alliance of Genome Resources curated wild-type expression

Any neuron that is capable of some detection of temperature stimulus that is part of thermoception.

Identifier: FBbt:00005918
Parent terms: is a sensory neuron; is a thermosensory system neuron
Child terms with annotated genes: adult thermosensory neuron (12); larval thermosensory neuron (6)

Genes expressed here (1):
- TrpA1 (Transient receptor potential cation channel A1): (wandering third instar larval stage, in situ reporter) PMID:15681611; (third instar larval stage, in situ reporter) PMID:18660806

Further genes annotated to more specific terms (13):
- Tmc (Transmembrane channel-like)
- Gr28a (Gustatory receptor 28a)
- brv1 (brivido-1)
- pdm2 (POU domain protein 2)
- ChAT (Choline acetyltransferase)
- Ir93a (Ionotropic receptor 93a)
- Ddc (Dopa decarboxylase)
- Ir25a (Ionotropic receptor 25a)
- Gr28b (Gustatory receptor 28b)
- Ir40a (Ionotropic receptor 40a)
- amon (amontillado)
- esg (escargot)
- Ir21a (Ionotropic receptor 21a)
